GO term: histone H2BS36 kinase activity
Species: Homo sapiens
Database: Gene Ontology annotations
Description: Catalysis of the reaction: histone H2B-serine (position 36) + ATP = histone H2B-phosphoserine (position 36) + ADP. This reaction is the addition of a phosphate group to the serine residue at position 36 of histone H2B.
Identifier: GO:0140823
Synonyms: histone H2B-S36 kinase activity; histone kinase activity (H2B-S36 specific)
Parent terms: is a protein serine/threonine kinase activity; is a histone H2B kinase activity
Aspect: molecular function
Evidence codes: IEA electronic annotation; ISS sequence or structural similarity

Genes annotated directly (2):
- PRKAA1 (protein kinase AMP-activated catalytic subunit alpha 1): enables, ISS; IEA
- PRKAA2 (protein kinase AMP-activated catalytic subunit alpha 2): enables, ISS; IEA
